Disease: otosclerosis 11
Species: Drosophila melanogaster
Database: Alliance of Genome Resources disease annotations
Description: An otosclerosis that is characterized by onset of progressive hearing loss in the second to third decade of life and that has material basis in the locus associated with Forkhead Box L1 gene (FOXL1) on chromosome 16q24.
Identifier: DOID:0060928
Synonyms: OTSC11
Parent terms: is a otosclerosis
Evidence codes: IEA electronic annotation

Associated genes (1):
- FoxL1 (Forkhead box L1): implicated via orthology, IEA based on FOXL1 (Hsa)
